Organism: Drosophila melanogaster
Source: TransmiR v3, literature

Repressed microRNAs (1):
- dme-mir-7: feedback loop; PMID 16377567

Transcription factor: aop (anterior open)
